InterPro Predicted Protein Domain Annotations
Organism: Homo sapiens
Source: Harmonizome
Protein domains predicted for gene products based on sequence similarity to known domain signatures

## Cytochrome c oxidase, subunit VIb
Genes: COA6, COX6B1, COX6B2

## Hyaluronan synthase/nodulation protein C
Genes: HAS1, HAS2, HAS3

## Taste receptor type 2 member 38
Genes: TAS2R38

## Oligosaccharyl transferase complex, subunit OST3/OST6
Genes: MAGT1, OSTC, TUSC3

## Glutathione S-transferase, Pi class
Genes: GSTP1

## Transmembrane protein 63A
Genes: TMEM63A

## Quinolinate phosphoribosyl transferase, N-terminal
Genes: QPRT

## CoA-transferase family III domain
Genes: AMACR, SUGCT

## Acetyl-CoA carboxylase, central domain
Genes: ACACA, ACACB

## Cytochrome P450, E-class, group I, CYP2A-like
Genes: CYP2A13, CYP2A6, CYP2A7, CYP2S1

## POU-domain transcription factor, class 3
Genes: POU3F1, POU3F2, POU3F3, POU3F4

## Diphthamide synthesis DPH1/DPH2
Genes: DPH1

## Aminotransferase class-V, pyridoxal-phosphate binding site
Genes: AGXT, NFS1, PSAT1

## Disheveled-associated activator of morphogenesis 1
Genes: DAAM1

## ATPase, V1 complex, subunit C
Genes: ATP6V1C1, ATP6V1C2

## Phorbol-12-myristate-13-acetate-induced protein 1
Genes: PMAIP1

## Tryptophan synthase beta subunit-like PLP-dependent enzyme
Genes: LOC102724560, SDS, SDSL, SRR, THNSL1, THNSL2

## GPCR, family 3, metabotropic glutamate receptor 6
Genes: GRM6

## Ribosomal protein S28e conserved site
Genes: RPS28

## LamG-like jellyroll fold
Genes: PAPPA, USH2A

## Alanine dehydrogenase/pyridine nucleotide transhydrogenase, conserved site-2
Genes: NNT

## LIM domain only protein 7
Genes: LMO7

## Tyrosine-protein kinase, non-receptor Jak1
Genes: JAK1

## Sarcosine oxidase, monomeric
Genes: PIPOX

## Wilm's tumour protein, N-terminal
Genes: WT1

## Transient receptor potential cation channel subfamily M member 2
Genes: TRPM2

## Gonadoliberin I precursor
Genes: GNRH1

## Gap junction beta-2 protein (Cx26)
Genes: GJB2

## Mediator complex, subunit Med22
Genes: MED22

## Ssl1-like
Genes: GTF2H2, GTF2H2C

